Organism: Dictyostelium discoideum
Source: Gene Ontology annotations
Aspect: biological process
Evidence codes: IEA electronic annotation

Genes annotated directly (1):
- DDB_G0292424 (hypothetical protein): involved in, IEA

GO term: biotin transport
The directed movement of biotin into, out of or within a cell, or between cells, by means of some agent such as a transporter or pore. Biotin is cis-tetrahydro-2-oxothieno(3,4-d)imidazoline-4-valeric acid; the (+) enantiomer is very widely distributed in cells and serves as a carrier in a number of enzymatic beta-carboxylation reactions.
Identifier: GO:0015878
Synonyms: vitamin B7 transport; vitamin H transport
Parent terms: is a monocarboxylic acid transport; is a vitamin transport; is a nitrogen compound transport; is a sulfur compound transport
